Organism: Homo sapiens
Source: Harmonizome dataset DISEASES Experimental Gene-Disease Association Evidence Scores
Set type: disease
Association: gene-disease associations by integrating evidence from experimental studies
Measurement: genetic association by data aggregation from genome-wide association and other genetic association studies

Genes (582):
MS4A5, TRIM26, BCAM, APOC1, POM121L2, TRANK1, HMGA2, NKAPL, TSPAN18, TMEM106B, BCL3, H2BC13, MS4A4A, SYK, FRMD4A, LSM1, GAB2, NOTCH4, MTHFD1L, PPM1M, CR1, CLU, EPHA1, TMTC2, PICALM,
NRGN, PBRM1, NT5C2, SORL1, CEACAM16, CYP19A1, NCAN, ABCA7, UQCC5, PPP1R37, CD33, GLIS3, ANO2, HHAT, CD2AP, PALB2, H2AC12, SRRM4, ARL4AP1, HLA-B, PTPRO, MPC2, CNNM2, INTS7, PDE10A,
MYO10, DGKH, FBLN1, BCHE, ZNF292, EDAR, AMPD3, ZSWIM6, NEK4, SCARA3, UST, FAM110C, SDCCAG8, PKP1, ITIH4, MARK1, MMP16, MUSTN1, HLA-DQA1, EHF, AGAP1, KCNC2, PIK3C2A, LINC00619, IRS1,
APOC4, MCTP1, CCDC39, UPP2, GPC6, GRIN2B, EMC1, CEACAM21, SLC26A9, NECTIN2, CACNA1C, TOP6BL, CELF2, BRD1, GNL3, SLAMF1, SDK2, NFKB1, ZNF804A, WDFY4, EFNA5, PCDH11X, ITIH1, GLT8D1, WDR1,
PPP1R3B, GRIK3, ITGA11, CALCOCO1, POU5F1B, VRK2, SLC8A1, FGF12, F13A1, ADCYAP1R1, KCTD15, SELP, USP44, NKAIN2, PCED1B, SOX21, AS3MT, SNX19, ANK3, EXOC1, CLPTM1, ENOX1, ANKS1B, CCR3, RPP21,
ZNF678, DTWD2, BARHL2, PKNOX2, PHF8, FOXD2, UNC5C, HLA-A, SACM1L, GPR137B, DTWD1, PLEKHG1, DPYD, DCHS2, PTBP2, DRD2, PRMT6, HUNK, CADPS2, VSNL1, CLDN11, CACNG5, TMEM74, CDH4, BOK,
CHST8, RFC3, SHB, RBBP6, CMAS, KLHL23, IL1A, FEZ1, MDGA2, NCKAP5, ANKRD27, LAMP3, NEBL, CTNNA3, PRUNE2, NALCN, DIPK1A, POMGNT2, EDIL3, CLEC16A, LUZP2, GLYATL3, ADGRL3, WFDC2, RFPL3,
FGF10, CMKLR1, SNX29, MGAT4A, PRKCZ, TLE4, DAPK1, ADAM19, CCDC60, GNAI3, SLCO6A1, SPTLC3, KCNA3, CDC25B, MAP3K9, CTSF, MS4A6A, MSX1, LYZL4, STXBP6, CSMD2, RARB, ZFP90, TMEM132C, OSTM1,
MMP12, BPI, GRM7, DMTF1, IFI44, FARP1, ATXN7L1, ATP6V1C1, RSPO2, CCDC134, CGNL1, HOMER1, LRRFIP2, BIN1, ARRDC4, MUC21, SAA2, TTLL7, BIRC3, PGPEP1, ITGA1, CACNB3, TCF4, ATP8B4, APOE,
STT3A, SKAP1, PCLO, EPC2, IRAG1, MPZL1, WWOX, RBM19, ADAMTS6, GMPR, TOMM40, RELN, TTC39B, ZNF490, DNAH11, MAD1L1, HACE1, MTAP, TNRC6C, CXorf66, CALN1, SGO1, ATP8B3, ADCY8, PLXNA4,
ZNF326, PLEKHG5, PALM2AKAP2, LGALS2, MPP7, LMAN2L, PTPN21, ITIH3, PRKAG2, FXR1, SLC44A5, NCR2, ZBP1, TDRD9, PTGS2, CMTM8, CLC, TPTE, GRID1, RFX2, ZNF706, PLAA, SLFN12L, DPP10, GCNT1,
KCNT2, TMEM38B, DMD, SCAMP1, DPY19L3, SHC4, CNTN5, NDFIP2, GPM6A, LMOD3, MYO18B, CUX1, SLITRK1, KIF18A, ZNF221, SLC4A1AP, HNRNPC, NFIB, CLDN1, PDE4D, CDC42EP3, NFIA, LAPTM4A, AEBP2, MROH8,
CDH18, ISX, AGBL1, GRIK5, GALNT17, BAGE2, PTMAP5, NLRC5, CUBN, SYT6, HTR1E, CDKN3, ADAMTS9, CPM, PID1, ITSN2, NUGGC, GPR20, RFPL4A, CTNNA2, KCNS3, DNM1P46, RGL1, LRAT, ARID1B,
PARD3, CRACDL, IFT88, VAT1L, TMEM72, MKLN1, METTL15, ANXA1, EIF3F, RERE, FOXO6, HRK, ZDHHC14, ATP5MC3, IKZF1, FRMD6, CXCL12, MSRA, NTMT1, SLC27A1, TLE1, PIEZO2, PCDH20, RASIP1, IL11,
KCNIP4, UTP20, ABCD1, SPTLC1, RSL24D1, PARD6B, LINC02694, GARNL3, ACSM1, CDON, PRSS55, ANKRD50, RORA, RBMS3, PAQR5, MAGI2, PLCB2, DMXL1, BMP7, PRR23E, DRAXIN, GPC1, ATP6V1B2, PPARGC1B, PTPRG,
GDA, KIT, ATXN1, SMARCAD1, CNIH4, NTM, VPS13B, COL4A2, PRRC2A, CFAP45, STK24, PPFIA2, STX2, NRSN1, TENM4, GPR65, KCNU1, KIAA1549L, ROBO2, PUM3, CSNK1G3, FGR, SPRED1, SLC39A10, DMRT1,
ADAMTS20, KCNH5, SYNE1, BRWD1, CDC42, CCNH, RMP64, PRSS3, NEDD1, LINC00588, SLITRK3, LRIG3, SH3BGRL, CPT1C, NOL4, ITGB1, MXRA5, NPAS3, SLC2A9, HLA-DRB1, ENTREP1, LINC00596, CDH13, C3orf70, CAND1,
ROR1, CDH2, DLC1, ADAMTS14, GALM, TRAF3, ZNF28, MAST4, MYOF, PTN, PAK2, IRF2BP2, CCNG1, RNF6, DOK5, PCDH1, DIAPH3, ARHGAP31, ZNF320, AUTS2, ZNF385D, PDS5B, KCNMB2, TNFRSF21, BMAL1,
DACH1, PDZD8, LNX2, TMEM63C, PCNX1, RPL10AP3, ARNT2, POLN, MFAP3, SVEP1, PAX2, FAM174A, RERGL, ATXN7L2, SMOX, CNTNAP5, SIAE, OLFM3, GRM8, SYT4, OR3A2, MS4A4E, CLVS1, SP4, COL13A1,
RPN2, GFI1B, C15orf32, TNIK, ERC2, CAPN10, SHISA9, S100A6, CCND2, FBXO11, ME2, KIF26B, VCAN, MFHAS1, MGST3, PPM1K, FMR1NB, SPRY2, SLC17A2, THOC1, SUCNR1, DAB1, C10orf126, SOD3, ABLIM1,
BRINP3, GFRA2, TMTC1, MRPL14, LY86, SUMF1, NMUR2, HABP2, CIART, SH3RF1, STAG2, RAN, GARRE1, EMSY, HMGB1, ARSB, NXPH1, BASP1, KLHL29, DLEU1, DIP2C, STK11, TMPRSS9, HYCC1, PROX1,
FMN1, PKHD1, SCAF11, WSCD2, KRTDAP, SEC11C, PTPRN2, CDH8, SETBP1, LINC01559, CACNA1I, AK8, NAV1, PHLPP2, COMMD10, TRAM1L1, TCF7L1, SASH1, ARAP1, YLPM1, PITPNC1, ZMIZ1, CNTNAP4, FAT4, NME9,
LRRIQ3, CNTNAP2, RAD51AP2, SPMIP7, UTS2B, CTSH, WHRN, KCNS1, KLHL1, CD276, NGFR, ST6GAL2, ZDBF2, ABCA1, NCAM1, DISC1, SLC45A4, PCBP3, SLC28A1, CNTN1, ZFYVE28, DDX21, HAS2, NLGN1, USP25,
SCAND3, ESRRG, MMS22L, MAL2, CHL1, ACOD1, EBF2

Gene list: cognitive disorder
A disease of mental health that affects cognitive functions including memory processing, perception and problem solving. (Human Disease Ontology, DOID_1561)
